microRNA set: GO0019899 enzyme binding
Species: Mus musculus
Database: miEAA, miRWalk GO mature

microRNAs (64):
- mmu-miR-199a-5p
- mmu-miR-328-3p
- mmu-miR-16-5p
- mmu-miR-17-5p
- mmu-miR-758-3p
- mmu-let-7a-5p
- mmu-miR-21a-5p
- mmu-miR-200a-3p
- mmu-miR-19b-3p
- mmu-miR-143-3p
- mmu-miR-206-3p
- mmu-miR-340-5p
- mmu-miR-223-3p
- mmu-miR-27a-3p
- mmu-miR-181a-5p
- mmu-miR-7b-5p
- mmu-miR-301b-3p
- mmu-miR-30e-5p
- mmu-miR-24-3p
- mmu-miR-34b-5p
- mmu-miR-15a-5p
- mmu-miR-205-5p
- mmu-miR-145a-5p
- mmu-miR-103-3p
- mmu-miR-195a-5p
- mmu-miR-9-5p
- mmu-miR-190a-5p
- mmu-miR-324-3p
- mmu-miR-335-5p
- mmu-miR-146a-5p
- mmu-miR-126a-3p
- mmu-miR-34a-5p
- mmu-miR-541-5p
- mmu-let-7b-5p
- mmu-miR-20a-5p
- mmu-miR-362-5p
- mmu-miR-101a-3p
- mmu-miR-18a-5p
- mmu-miR-449a-5p
- mmu-miR-216a-5p
- mmu-miR-149-5p
- mmu-miR-217-5p
- mmu-miR-140-5p
- mmu-miR-126a-5p
- mmu-miR-107-3p
- mmu-miR-297a-5p
- mmu-miR-155-5p
- mmu-miR-136-5p
- mmu-miR-199a-3p
- mmu-miR-301a-3p
- mmu-miR-132-3p
- mmu-miR-486a-5p
- mmu-miR-503-5p
- mmu-miR-214-3p
- mmu-miR-122-5p
- mmu-miR-26a-5p
- mmu-miR-298-5p
- mmu-miR-30a-5p
- mmu-miR-425-5p
- mmu-miR-709
- mmu-miR-196a-5p
- mmu-mir-132
- mmu-miR-124-3p
- mmu-miR-93-5p
